Organism: Danio rerio
Source: Alliance of Genome Resources disease annotations
Evidence codes: IEA electronic annotation

Associated genes (1):
- ndufa11 (NADH:ubiquinone oxidoreductase subunit A11): implicated via orthology, IEA based on NDUFA11 (Hsa)

Disease: nuclear type mitochondrial complex I deficiency 14
A nuclear type mitochondrial complex I deficiency that has material basis in homozygous or compound heterozygous mutation in the NDUFA11 gene on chromosome 19p13.3.
Identifier: DOID:0112094
Synonyms: MC1DN14; NDUFA11-RELATED CONDITION
Parent terms: is a autosomal recessive disease; is a nuclear type mitochondrial complex I deficiency
